# malaria

Organism: Homo sapiens
Source: Harmonizome dataset DISEASES Text-mining Gene-Disease Association Evidence Scores
Set type: disease
Association: gene-disease associations from automated text-mining of biomedical literature
Measurement: association by text-mining

A protozoan disease caused in humans by four species of the PLASMODIUM genus: PLASMODIUM FALCIPARUM; PLASMODIUM VIVAX; PLASMODIUM OVALE; and PLASMODIUM MALARIAE; and transmitted by the bite of an infected female mosquito of the genus ANOPHELES. Malaria is endemic in parts of Asia, Africa, Central and South America, Oceania, and certain Caribbean islands. It is characterized by extreme exhaustion associated with paroxysms of high FEVER; SWEATING; shaking CHILLS; and ANEMIA. Malaria in ANIMALS is caused by other species of plasmodia.. Malaria is a parasitic disease characterized as a vector-borne arthropod infectious acute or chronic disease caused by the presence of sporozoan parasites of the genus Plasmodium in the red blood cells, transmitted from an infected to an uninfected individual by the bite of anopheline mosquitoes, and characterized by periodic attacks of chills and fever that coincide with mass destruction of blood cells and the release of toxic substances by the parasite at the end of each reproductive cycle. Occurrance is widespread in tropical and subtropical regions, including parts of the Americas, Asia, and Africa.|A protozoan infection caused by the genus Plasmodium. There are four species of Plasmodium that can infect humans: Plasmodium falciparum, vivax, ovale, and malariae. It is transmitted to humans by infected mosquitoes. Signs and symptoms include paroxysmal high fever, sweating, chills, and anemia.|An Aconoidasida infectious disease characterized as a vector-borne infectious disease caused by the presence of protozoan parasites of the genus Plasmodium in the red blood cells, transmitted from an infected to an uninfected individual by the bite of anopheline mosquitoes, and characterized by periodic attacks of chills and fever that coincide with mass destruction of blood cells and the release of toxic substances by the parasite at the end of each reproductive cycle. (Experimental Factor Ontology, EFO_0001068)

Genes (740):
DHFR, NANP, G6PD, CD36, SCARB2, ACKR1, SCARB1, KRT83, CD4, KDR, TNF, ICAM1, MCF2, DHPS, SLC4A1, DHODH, CD2, IL10, HPR, CR1, HP, TLR9, GSR, ABO, RPAP3,
HLA-B, DECR1, ALB, TRIM37, EPB41, HPGDS, OXSM, SCN3A, GYPC, MYD88, HBB, FTH1, GYPA, FTL, FYB1, GYPE, TFRC, CYP2C8, IL4, SCN8A, ORC1, TIRAP, TLR2, CXCL10, NDUFAB1,
CRP, TLR4, SELE, FCGR2A, SALL1, PKLR, FXYD1, SHMT2, VNN1, MIF, IL2, CAT, TF, FOXP3, GLRXP3, SRM, SOD2, OR10A4, VCAM1, DOHH, HAMP, NSL1, ZAN, VNN2, ANK1,
LTA, HBD, ACHE, IL6, IL1B, IFNG, PRF1, HMOX1, CXCL9, GSTA1, PPIG, WARS1, KLHL27, GSTA3, GSTA2, GSTA4, FDXR, GFER, STOM, ARL6IP5, KDELR1, TYMS, LIPJ, COG8, ADA,
BTBD7, HS3ST3A1, CCL3, GNG8, NONO, PIR, CD81, CMC2, CD1D, TGFB1, SHMT1, CD79A, HLCS, LAP3, CD69, HBE1, IFNGR1, IL7R, MGAM, HSPA4, ANGPT1, HPX, HLA-C, PKM, CYP2B6,
HM13, NOS2, GPX1, ALPP, CCR5, CSF2, AMD1, LPO, CD55, CYP20A1, PANK1, PROCR, ODC1, SKA3, PLOD1, NELFCD, GPX5, NDUFS7, POR, GPX4, HLA-A, ANGPT2, NDUFS3, CTSC, CTSD,
HSP90AA1, NCR3, HBA1, LCN8, CALM3, HRH1, PDXK, CALM2, CHIT1, CFP, IL1A, CYP2C19, CALM1, ESAM, CD86, CSPP1, VWF, VARS1, HBA2, ALPL, KARS1, IL27RA, ALPG, CLEC9A, TNFRSF1A,
ANXA4, DNAJB1, MID2, PRDX2, ANXA5, SLC67A1, DMTN, IGHV3-30, ADSL, CD80, EPGN, RHOBTB2, TAF10, ATP2B4, GZMB, CTLA4, NME1-NME2, TIGD1, C5AR1, OAZ1, CCL2, TPT1, PGD, CD27, CXCR3,
DEFB107B, ALDH18A1, DUT, SRI, GGPS1, LUM, TMPRSS11D, SELP, CD40, TIMELESS, NMT1, ADGRE1, DAXX, H2AC20, H2AC19, H2AC18, COQ6, HDAC9, PHF12, SPPL3, IFNAR1, TSPO, NME2, IL18, GET1,
EEF1A1, ALAD, IRF1, PRRC2A, NQO2, STK35, NEK4, GOT2, RPS9, OIT3, FLNA, AQR, IDO1, CYP3A4, GLS2, CRYZ, TLR5, LTBR, ADCY9, NDC1, PGK2, IDH2, NELFE, TLR6, TCHH,
FICD, INS, ABCB1, TLR7, TEAD2, PIGC, HLA-DRB1, CPZ, SUCLG1, RTN3, PDIK1L, CSN1S1, BCHE, TTR, PLAUR, RIOK3, KIF22, H3-7, GOT1, F3, FDPS, THBD, H3-3A, H3-3B, NDUFA1,
BSG, GZMH, CYP2A6, LTF, KRT75, ACE2, CD40LG, DTD1, PLA2G1B, EPO, CYP2D7, PCSK6, HAGH, TMT1A, RIOK2, APOL6, TLR1, HLA-E, ETNK1, RPL7A, SRCIN1, CYP2D6, DPT, PGLS, PGM1,
CCL4, HSD17B8, PGLYRP1, CRPPA, CYTH1, NT5E, GLO1, RHBDL1, UGT1A9, GAPDH, KIR2DL3, CASP3, ANPEP, KLHL2, TNFRSF1B, SERPINC1, DNPEP, FCGR3B, ADAMTS13, CDK7, TAB1, GSTM2, GAGE12F, WAPL, SARS1,
NKX2-1, PCYT2, TPI1, NLRP3, REL, CD9, CD8B, NUDT2, ATG3, ATP11A, ECD, WDFY2, MDH1, RTP1, CYP1A2, F2, ADH6, NCAM1, IL12RB1, UQCRFS1, PBK, KLRD1, EEF1A1P6, PDS5B, IL1RN,
LILRB1, GPI, CD44, FBXO17, GCH1, ITGAM, LBR, AHCY, HSF5, TBX21, FCN2, CD1E, LAG3, ATR, MARVELD3, TTPA, VNN3P, NDUFS2, CCL7, PTMS, FDFT1, FCRL4, CD38, CLPB, PRKG1,
GPLD1, HAO1, PIGA, ITGAL, DHX9, TCN2, CLEC3A, SYNE2, TAMALIN, IL12B, LANCL1, DLL1, CLEC2B, USP9X, AICDA, METAP2, CA14, TRPA1, NDUFS4, TAF7, IL31RA, DTYMK, AKR7A2, SCAND3, LCT,
DDX39B, PFKM, ADCY2, MBL2, CREM, CNOT7, CCR2, C3, SCN2A, ARRB2, PIGL, SPTB, CLEC10A, SRP14, RGMB, UGT1A3, CXCL1, CXCL8, RTP2, CFD, IARS2, PIGO, CD163, CADM1, SLC9A2,
HCAR1, DDX6, PFN2, TRAC, AK2, GNPDA1, HLA-DRB4, MMP9, SPON1, FRY, MRC2, SIRT2, HS3ST3B1, MSH2, UGT1A10, NPS, ABCC3, FASLG, ACP1, UGT1A8, ARIH2, TRIM5, PLA2G15, COCH, UGT1A5,
MCCC1, TAF2, ELANE, UGT1A4, LY96, KIR2DL1, ORC5, LZTS1, ANXA7, MMP10, CHKA, FCGR2C, FAM131C, CARD17P, CA5A, GSN, FCGR1A, CTSL, LIN7A, SOCS2, FKBP1A, OR13F1, RCAN1, PF4, ACKR5,
BUB3, OR10T2, NDUFA5, SENP3, ZNF296, SEMG1, CCL5, COX6CP4, IFNA1, KIR2DL2, SP8, MB, LY75, SPATA19, TNFSF13B, MKX, UGT1A7, SLC9A5, C3AR1, PNN, SPTA1, ESD, IRAK4, ADSS2, LIPT1,
DSCAM, KIF5B, HLA-DQB2, CTSW, HLA-DMA, TXNRD3, MCAT, HLA-DPB1, KMO, CTRL, THY1, SLC9A9, PDCD1, CTSB, IL10RB, OGDH, SELENOT, ARPP21, LST1, KLRG1, FCGR2B, THOP1, SLC29A1, PPA2, LIG3,
OR2B2, CD19, PI4KB, FUT9, PIGM, PGK1, SPAG7, AGPS, SRPX2, CAST, TUBA1A, FPGS, DNAH8, SH2B3, IL17RE, HK1, MTR, PCK2, SLC6A6, TAF1B, KIR3DL1, SLC2A4RG, IL5, HTN1, TOP1,
SPPL2B, H4C5, H4C15, H4C1, H4C4, H4C6, H4C12, H4C9, H4C11, H4C3, H4C2, H4C8, H4C14, COQ7, H4C16, H4C13, IL2RA, ATP13A1, FCGR3A, AK3, SRXN1, CCR7, PERP, HPRT1, TXN,
FASN, KRT39, DNM2, LYZ, RBM4, CXCL11, KRT84, CD59, HRH2, MAP1S, CCL3L1, EIF2AK4, CYP2C9, HBZ, SAMD11, TREM1, MEGF6, ACO2, SLC11A1, HSPD1, IL17RD, SERPINB6, CALR, GSTM3, LDB3,
EIF2S1, PRODH, HMGCR, SEC13, RPS29, DDX19B, GAGE12I, CAPN7, MAEA, TES, MPIG6B, HRC, KLHL17, EIF4E, BTLA, EARS2, C1QBP, SYK, B2M, OR10K1, GSS, GLS, METTL13, PROS1, DDX24,
TMED10, FEN1, OR4F29, LRSAM1, PSMC5, CMAHP, MAGEB1, IRF3, PAH, KCNJ11, CXCL2, IDH1, CHCHD4, KCNAB2, ZNF347, KIF1B, ARF5, XK, TJP1, HAND2, FLOT2, GATA1, CEMP1, MID1, ACMSD,
PGM2, CLEC4A, PGAP3, LVRN, RPE, DPM1, HRH4, ATP5F1A, PSMB9, ABCA1, SEPTIN9, GPAA1, B3GAT2, APOBEC3B, NHERF1, CAPN2, C5AR2, CAV2, TLR8, PTGDR, PEX2, HMGB1, TNFRSF21, ENTPD5, NAT1,
CLEC11A, GPT2, HDC, PEPD, HSPB7, LGALS2, TIMD4, ARG1, SLC10A1, SAA2, SYVN1, PITPNM1, CD28, TLK2, CD83, OCLN, ANOS1, NBPF8, MAPK11, THBS1, WRAP73, STIL, NRP1, GML, MAF,
CDKN2A, MOGS, TFDP3, LMAN1, SNRNP70, CARD9, ARG2, SEBOX, IFI16, IRF8, ITGA2B, SATB2, CD1B, CAV3, MYO5A, PAF1, CTRC, P2RX7, CXCR2, MMP3, RD3, PRDX5, HPSE2, FABP3, IFIT1,
GSTO1, ANXA1, DCT, CNR2, CLU, TMEM51, CP, ASL, VCL, TNNT1, PPBP, RAG2, CSNK2A1, NADK, NCF1
